cardiac
Homo sapiens, Harmonizome dataset Phosphosite Textmining Biological Term Annotations

Set type: biological term
Association: protein-biological term associations by occurrence of biological term in abstracts of publications describing phosphosite on protein
Measurement: association by text-mining

Genes (190):
IRF2BP2, TRPC6, MAPK8, CACNB1, PPP2R5D, GSK3A, BAD, GRK2, JUN, TSC2, TPM1, KCNB1, PRKCE, CRYAB, CREB1, MYL2, SRI, CAMK2A, KCNE2, PAK1, AKT1, RPS6, CHGA, PDPK1, TNNI3,
CDK9, CASQ1, ACACA, EIF4EBP1, SMAD2, CITED2, STAT1, JPH2, HDAC4, NFKBIA, TEAD4, CAMK2D, RPS6KB1, HSPB6, LYN, SH3BP5, SCN5A, PTK2, GNB1, NFATC4, SRF, FLNC, EEF2K, MAP4, FOXO3,
MAP3K5, CACNA1H, PPP1R1B, PTPN11, RAF1, RYR1, GAPDH, SLC25A4, NEDD4L, MAPK1, PPP3CA, CKM, PRKCB, PDE4D, GMFG, PRKCA, GJC1, IRS1, CACNA1C, HCN4, RCAN1, MAP2K1, AKT1S1, TTN, KCNE1,
KCND2, STAT3, AKAP9, FXYD1, YWHAB, MYOZ2, NOS3, MAPT, TH, H3C14, PRKAA1, JAK2, CASQ2, SMAD3, STAT5A, KCNJ12, PTK2B, C1QBP, MAPK7, CACNB2, KCNJ2, PIKFYVE, MAPK14, SP1, SET,
PLN, FYN, RELA, PRKACA, EGFR, HDAC5, CHUK, PFKFB2, HSPA1A, HDAC2, PRKACB, RYR2, PPP1R14B, NOL3, MTOR, IFI16, EP300, HDAC9, TRPC3, EIF4G1, PRKCZ, PPP2CA, ACACB, PRKD1, RPS6KA5,
SLC4A3, PRKAA2, SRC, FABP3, AK7, ATP2A2, REM1, PPP1R12B, HSPB1, CAV1, ATP1A1, PIK3CG, EIF2B5, PPP1R1A, KCND3, IKBKB, HSF1, EIF4E, MYOCD, PRKCD, TEAD1, AGTR1, GJA1, PEA15, PTEN,
SLN, FOXO1, CDKN1A, ITPR2, MAP2K2, PRKAR2A, ITGB1, HAND1, SLC9A1, PEBP1, PLA2G4A, SLC8A1, INSR, KCNJ11, KCNQ1, CREBBP, H2AX, SHC1, GSK3B, DES, RPS6KA1, GATA4, ADRB2, KCNH2, PGAP3,
PLCB3, PPP1CA, MEF2C, MYBPC3, H3C1, MAP3K7, PXN, MAPK3, SLC9A3, PKN1, MEF2A, TNNT2, TP53, EEF2, GRIN1
